# deoxyribonucleotide biosynthetic process

Organism: Candida albicans SC5314
Source: Gene Ontology annotations
Aspect: biological process
Evidence codes: IBA biological aspect of ancestor; IEA electronic annotation

The chemical reactions and pathways resulting in the formation of a deoxyribonucleotide, a compound consisting of deoxyribonucleoside (a base linked to a deoxyribose sugar) esterified with a phosphate group at either the 3' or 5'-hydroxyl group of the sugar.

Genes annotated directly (3):
- RNR1 (ribonucleotide-diphosphate reductase subunit): involved in, IBA
- RNR22 (Rnr22p): acts upstream of or within, IEA
- RNR3 (Rnr3p): involved in, IBA

Identifier: GO:0009263
Synonyms: deoxyribonucleotide anabolism; deoxyribonucleotide biosynthesis; deoxyribonucleotide formation; deoxyribonucleotide synthesis
Parent terms: is a biosynthetic process; is a deoxyribonucleotide metabolic process
